Organism: Homo sapiens
Source: Harmonizome dataset Sanger Dependency Map Cancer Cell Line Proteomics
Set type: cell line
Association: gene-cell line associations by differential expression of genes across cell lines
Measurement: protein expression by mass spectrometry

Higher abundance (99):
AMDHD2, FHL2, IKBIP, NSMCE1, GNS, AKR1B1, ERC2, MIER1, RAB11FIP5, IL18R1, PPP1R12A, PTPN11, FABP3, TM7SF3, SLC4A2, ARL4C, SRGAP1, STK11IP, M6PR, KIFC3, RASAL2, FHOD1, EPS8L2, AFAP1L2, PPP1R9A,
ZFP36L1, GATB, NPC1, PPME1, EEA1, SSNA1, CDKN2AIP, OVCA2, CIZ1, RANBP10, CRK, WBP4, NRGN, UXS1, DLG1, NYAP1, PLCB4, PPIP5K2, RBPMS, DYSF, FMNL2, CLTA, PAWR, AHNAK2, LACTB2,
GFRA1, MACF1, NOP53, TRAM1, MLF2, GSDME, VPS35, ZCCHC8, STAT1, SART3, PRDX3, TWSG1, SIRPA, AIDA, CRYZ, SCYL1, BICC1, PARD6B, DDX23, MIR6812, VPS26A, PADI3, PHF10, TRUB1, ELP3,
RBMS2, CORO1C, TMEM192, EPDR1, MPZL1, PPP1CB, FDXR, IAH1, PUS1, PYM1, GMNN, ALPG, SMG6, RHOB, GLS, HAUS1, PHLDB2, FARP1, ZNF346, RAB11FIP1, AMACR, PAX6, NPC2, PHLDB1

Lower abundance (98):
ACOT2, ALAD, ANAPC1, APOO, ASF1A, ATAD2, ATP6AP2, BCL7B, C1orf50, C8orf82, CAPNS2, CCDC106, CENPU, CEP57, CHAF1B, COL14A1, COL7A1, CTDSPL2, CTHRC1, CUL4B, DDX24, DHX29, DNAJC16, DNAJC5, DPP9,
DUS3L, EIF2B1, EIF2B5, EIF4EBP1, FAM91A1, FN3K, GAPVD1, GDA, GEMIN2, GLYCTK, GSN, HAUS5, HMGN2, HOXD3, HRCT1, HYCC1, IDI1, IGF2BP1, KRAS, KRI1, KRT9, LYRM7, MRGPRG-AS1, MTCH1, MTG2,
NDUFB5, NEFL, NUSAP1, PEX6, PHC1, PHF3, PLIN2, PNKD, PPP2CB, PSMG1, PSMG2, PTGR1, PTGR3, RAB33B, RPP14, RWDD4, SDF2, SEL1L, SHB, SLC25A12, SLC25A40, SLC25A46, SLC25A6, SLC35B2, SMPD4,
SOX6, SRSF5, STAG2, SYVN1, THSD7A, TIMELESS, TIMM44, TIMM8A, TLE3, TMEM167A, TMEM40, TMSB4Y, TNFRSF6B, TOMM6, TPRKB, UBE2Q1, UQCR10, URM1, VAV1, WFIKKN2, WIPI2, ZMPSTE24, ZNF24

Gene list: ACHN
Link: https://cellmodelpassports.sanger.ac.uk/passports/SIDM00123
